negative regulation of oxidative stress-induced neuron intrinsic apoptotic signaling pathway
Homo sapiens, Gene Ontology annotations

Any process that stops, prevents or reduces the frequency, rate or extent of oxidative stress-induced neuron intrinsic apoptotic signaling pathway.

Identifier: GO:1903377
Synonyms: down regulation of neuron intrinsic apoptotic signaling pathway in response to oxidative stress; down-regulation of neuron intrinsic apoptotic signaling pathway in response to oxidative stress; downregulation of neuron intrinsic apoptotic signaling pathway in response to oxidative stress; negative regulation of neuron intrinsic apoptotic signaling pathway in response to oxidative stress; negative regulation of oxidative stress-induced neuron apoptosis
Parent terms: is a negative regulation of neuron apoptotic process; is a negative regulation of oxidative stress-induced intrinsic apoptotic signaling pathway; is a regulation of oxidative stress-induced neuron intrinsic apoptotic signaling pathway
Regulates: negatively regulates neuron intrinsic apoptotic signaling pathway in response to oxidative stress
Child terms with annotated genes: negative regulation of hydrogen peroxide-induced neuron intrinsic apoptotic signaling pathway (3)
Aspect: biological process
Evidence codes: IDA direct assay; IEA electronic annotation; IGI genetic interaction; IMP mutant phenotype; ISS sequence or structural similarity

Genes annotated directly (9):
- ATF4 (activating transcription factor 4): involved in, IGI with UniProtKB:Q9ES19 PMID:23392669; IEA
- FBXO7 (F-box protein 7): acts upstream of, IDA (occurs in dopaminergic neuron) PMID:26310625 | involved in, IMP PMID:25029497
- HIF1A (hypoxia inducible factor 1 subunit alpha): involved in, IDA PMID:24899725
- MIR195 (microRNA 195): involved in, ISS (occurs in brain) PMID:30497184
- NONO (non-POU domain containing octamer binding): involved in, IDA PMID:15790595
- PARK7 (Parkinsonism associated deglycase): involved in, IDA PMID:15790595; IDA PMID:16632486; IMP PMID:23743200; IEA
- PINK1 (PTEN induced kinase 1): involved in, IDA PMID:16632486
- PRKN (parkin RBR E3 ubiquitin protein ligase): involved in, IDA PMID:17314283; IEA
- PYCR1 (pyrroline-5-carboxylate reductase 1): involved in, IMP PMID:23743200

Genes annotated directly: involved in, IEA (5):
CTNNB1, FGF2, FZD1, IL10, WNT1

Further genes annotated to more specific terms (1):
- AKT1 (AKT serine/threonine kinase 1)
